protein-lysine-acetyltransferase activity
Dictyostelium discoideum, Gene Ontology annotations

Catalysis of the reaction: L-lysyl-[protein] + acetyl-CoA = N6-acetyl-L-lysyl-[protein] + CoA + H+.

Identifier: GO:0061733
Synonyms: peptide-lysine-acetyltransferase activity; peptide-lysine-N-acetylase activity; peptide-lysine-N-acetyltransferase activity; protein acetylase activity; protein acetyltransferase activity; protein-lysine-N-acetylase activity
Parent terms: is a protein N-acetyltransferase activity
Child terms with annotated genes: histone acetyltransferase activity (56)
Aspect: molecular function
Evidence codes: IBA biological aspect of ancestor; IEA electronic annotation; ISS sequence or structural similarity

Genes annotated directly (5):
- DDB_G0274269 (hypothetical protein): enables, IEA; ISS
- DDB_G0275017 (HAM group protein): enables, IEA
- DDB_G0275159 (hypothetical protein): enables, IEA; ISS
- DDB_G0279699 (HAM group protein): enables, IEA
- gcn5 (GCN5-related N-acetyltransferase): enables, IEA

Genes annotated directly: enables, IBA (5):
DDB_G0289581 DDB_G0290449 DDB_G0292006 eco1 nat13

Further genes annotated to more specific terms (51):
- DDB_G0269374 (hypothetical protein)
- DDB_G0267804 (hypothetical protein)
- DDB_G0271384 (hypothetical protein)
- DDB_G0275739 (hypothetical protein)
- DDB_G0272194 (hypothetical protein)
- DDB_G0292230 (hypothetical protein)
- DDB_G0282155 (hypothetical protein)
- hbx13 (homeodomain containing protein)
- DDB_G0275189 (hypothetical protein)
- DDB_G0279051 (hypothetical protein)
- DDB_G0285047 (hypothetical protein)
- DDB_G0286295 (hypothetical protein)
- DDB_G0279673 (hypothetical protein)
- DDB_G0276719 (hypothetical protein)
- DDB_G0278749 (hypothetical protein)
- DDB_G0269402 (hypothetical protein)
- DDB_G0267812 (hypothetical protein)
- DDB_G0275835 (hypothetical protein)
- DDB_G0279751 (hypothetical protein)
- DDB_G0293050 (hypothetical protein)
- DDB_G0278681 (hypothetical protein)
- DDB_G0288555 (hypothetical protein)
- DDB_G0290977 (hypothetical protein)
- DDB_G0267800 (hypothetical protein)
- med15 (hypothetical protein)
- DDB_G0284063 (hypothetical protein)
- DDB_G0291854 (hypothetical protein)
- DDB_G0281289 (hypothetical protein)
- DDB_G0289019 (hypothetical protein)
- DDB_G0268350 (hypothetical protein)
- DDB_G0267828 (hypothetical protein)
- DDB_G0286807 (hypothetical protein)
- DDB_G0288965 (hypothetical protein)
- DDB_G0277111 (hypothetical protein)
- DDB_G0293612 (hypothetical protein)
- DDB_G0270632 (hypothetical protein)
- DDB_G0275591 (hypothetical protein)
- taf1 (HAF group protein)
- tra1 (PIKK family protein kinase)
- DDB_G0277567 (hypothetical protein)
- DDB_G0284311 (hypothetical protein)
- DDB_G0288693 (hypothetical protein)
- DDB_G0267988 (hypothetical protein)
- DDB_G0280845 (hypothetical protein)
- DDB_G0282411 (hypothetical protein)
- DDB_G0283545 (hypothetical protein)
- DDB_G0283499 (hypothetical protein)
- DDB_G0288341 (hypothetical protein)
- DDB_G0277495 (hypothetical protein)
- DDB_G0284097 (hypothetical protein)
- mybW (myb domain-containing protein)
